histone H4K20me3 reader activity
Sus scrofa, Gene Ontology annotations

A histone reader that recognizes a histone H4 trimethylated at lysine 20.

Identifier: GO:1990889
Parent terms: is a histone H4 reader activity
Aspect: molecular function
Evidence codes: IEA electronic annotation

Genes annotated directly (1):
- PWP1 (PWP1 homolog, endonuclein): enables, IEA
